# establishment of spindle orientation (GO:0051294)

Organism: Caenorhabditis elegans
Source: WormEnrichr library GO Biological Process AutoRIF
Set type: genes linked to the term through PubMed papers that mention both

Genes (9):
ooc-5, par-6, par-3, par-5, par-1, let-99, pkc-3, ooc-3, mex-5
